Organism: Caenorhabditis elegans
Source: WormEnrichr library GO Biological Process AutoRIF
Set type: genes linked to the term through PubMed papers that mention both

Genes (12):
- mdh-1 (Malate dehydrogenase, cytoplasmic)
- cox-5B (COX5B-domain-containing protein)
- atp-3 (Oligomycin sensitivity conferral protein)
- frh-1 (Frataxin, mitochondrial)
- nuo-2 (NADH dehydrogenase)
- fum-1 (putative fumarate hydratase, mitochondrial)
- sdha-2 (Succinate dehydrogenase)
- daf-16 (Forkhead box protein O)
- icl-1 (Malate synthase)
- sir-2.1 (NAD-dependent protein deacetylase sir-2.1)
- F48E8.3 (fumarate reductase (NADH))
- isp-1 (Cytochrome b-c1 complex subunit Rieske, mitochondrial)

Set: mitochondrial ATP synthesis coupled electron transport (GO:0042775)
